Organism: Rattus norvegicus
Source: Alliance of Genome Resources disease annotations
Evidence codes: IEA electronic annotation

Associated genes (1):
- Csf3r (colony stimulating factor 3 receptor): implicated via orthology, IEA based on CSF3R (Hsa)

Disease: severe congenital neutropenia 7
A severe congenital neutropenia characterized by onset of recurrent infections in infancy or early childhood, peripheral neutropenia but normal granulocyte maturation in the bone marrow that has material basis in homozygous or compound heterozygous mutation in the CSF3R gene on chromosome 1p34.3.
Identifier: DOID:0112129
Synonyms: autosomal recessive severe congenital neutropenia 7; autosomal recessive severe congenital neutropenia due to CSF3R deficiency; SCN7
Parent terms: is a severe congenital neutropenia; is a autosomal recessive disease
